GO term: dihydroorotate dehydrogenase (quinone) activity
Species: Caenorhabditis elegans
Database: Gene Ontology annotations
Description: (S)-dihydroorotate + a quinone = orotate + a quinol.
Identifier: GO:0106430
Parent terms: is a dihydroorotate dehydrogenase activity; is a oxidoreductase activity, acting on the CH-CH group of donors, quinone or related compound as acceptor
Aspect: molecular function
Evidence codes: IEA electronic annotation

Genes annotated directly (1):
- dhod-1 (Dihydroorotate dehydrogenase (quinone), mitochondrial): enables, IEA
